NAD+-histone H3S10 serine ADP-ribosyltransferase activity
Gallus gallus, Gene Ontology annotations

Catalysis of the transfer of ADP-ribose groups to the serine-10 or an equivalent residue of the N-terminal tail of histone H3.

Identifier: GO:0140817
Synonyms: NAD+-histone H3-S10 serine ADP-ribosyltransferase activity; NAD+-histone-serine ADP-ribosyltransferase activity (H3-S10 specific)
Parent terms: is a NAD+-protein-serine ADP-ribosyltransferase activity
Aspect: molecular function
Evidence codes: IEA electronic annotation

Genes annotated directly (1):
- PARP1 (poly(ADP-ribose) polymerase 1): enables, IEA
